Organism: Caenorhabditis elegans
Source: Gene Ontology annotations
Aspect: biological process
Evidence codes: IBA biological aspect of ancestor; IDA direct assay

Genes annotated directly (2):
- hmt-1 (Heavy metal tolerance factor 1): involved in, IDA PMID:31053883
- pcs-1 (Glutathione gamma-glutamylcysteinyltransferase): involved in, IBA

GO term: cellular detoxification of cadmium ion
Any process that reduces or removes the toxicity of cadmium cations in a cell. These include transport of cadmium cations away from sensitive areas and to compartments or complexes whose purpose is sequestration.
Identifier: GO:0098849
Parent terms: is a detoxification of cadmium ion; is a cellular detoxification of metal ion; part of cellular response to cadmium ion
